Organism: Homo sapiens
Source: Rat Genome Database disease ontology annotations
Evidence codes: IAGP association of genotype and phenotype

Genes annotated directly (1):
- BCL11B (BCL11 transcription factor B): IAGP from ClinVar; IAGP from OMIM; IAGP from ClinVar PMID:25741868; 1 more

Disease: INTELLECTUAL DEVELOPMENTAL DISORDER WITH SPEECH DELAY, DYSMORPHIC FACIES, AND T-CELL ABNORMALITIES
Identifier: DOID:9009214
Synonyms: IDDSFTA
Parent terms: is a intellectual disability; is a primary immunodeficiency disease; is a Facies; is a Language Development Disorders
